Set: regulation of rRNA processing
Species: Homo sapiens
Database: Harmonizome dataset GO Biological Process Annotations 2023
Description: Any process that modulates the frequency, rate or extent of rRNA processing. (Gene Ontology, GO_2000232)
Link: http://amigo.geneontology.org/amigo/term/GO_2000232
Set type: biological process
Association: gene-biological process associations from curated gene annotations
Measurement: association by literature curation

Genes (16):
BUD23, DIMT1, HEATR1, KAT2B, METTL18, NUDT16, RIOK1, RIOK2, SHQ1, SIRT7, TRMT112, USP36, UTP15, WDR43, WDR75, YTHDF2
